Curated Gene Ontology annotations of one organism
Evidence codes: ISS sequence or structural similarity

cytoplasm (cellular component, GO:0005737)
- trmJ (tRNA (cytidine/uridine-2'-O-)-methyltransferase TrmJ): located in, ISS

periplasmic space (cellular component, GO:0042597)
- ugpB (sn-glycerol-3-phosphate-binding periplasmic protein UgpB): located in, ISS

plasma membrane (cellular component, GO:0005886)
- lsrA (Autoinducer 2 import ATP-binding protein LsrA): located in, ISS
- ugpA (sn-glycerol-3-phosphate transport system permease protein UgpA): located in, ISS
- ugpE (sn-glycerol-3-phosphate transport system permease protein UgpE): located in, ISS

magnesium ion binding (molecular function, GO:0000287)
- cof (HMP-PP phosphatase): enables, ISS

phosphatase activity (molecular function, GO:0016791)
- cof: enables, ISS

protein homodimerization activity (molecular function, GO:0042803)
- hemF (Oxygen-dependent coproporphyrinogen-III oxidase): enables, ISS

ribonucleoside triphosphate phosphatase activity (molecular function, GO:0017111)
- YPA_4045 (Inosine/xanthosine triphosphatase): enables, ISS

tRNA (cytidine(32)-2'-O-ribose)-methyltransferase activity (molecular function, GO:0106339)
- trmJ: enables, ISS

tRNA (cytidine(32)/uridine(32)-2'-O-ribose)-methyltransferase activity (molecular function, GO:0160206)
- trmJ: enables, ISS

Organism: Yersinia pestis Antiqua
